# negative regulation of intracellular signal transduction (GO:1902532)

Organism: Caenorhabditis elegans
Source: WormEnrichr library GO Biological Process AutoRIF Predicted zscore
Set type: genes predicted for the term from their co-expression with genes already linked to it

Genes (200):
kcnl-1, dyn-1, lst-6, C03H5.6, lin-59, unc-2, egl-10, grk-1, rgs-6, egl-21, mgl-3, gpb-1, DH11.5, let-526, ida-1, tag-180, dgk-1, jip-1, unc-7, avr-14, unc-10, abts-3, trp-2, dmsr-8, gbb-1,
rbf-1, hda-4, nhl-3, T28B11.1, trp-1, unc-104, tol-1, T04C9.1, F20D6.8, ilcr-1, F14B6.2, zfh-2, unc-41, frm-8, rab-3, wdfy-3, pac-1, M03C11.1, dop-5, syd-1, dip-2, K05F1.6, mpz-1, W05H12.1, bug-1,
unc-77, tom-1, gpcp-1, unc-79, miz-1, K10C3.4, clh-2, nhr-4, kvs-3, dop-2, F54G2.1, unc-17, Y43F8C.3, unc-33, unc-51, aex-3, pqn-41, F26F12.3, ZC581.9, gpa-7, spc-1, nlr-1, nep-11, glb-25, glr-5,
nrx-1, R04E5.8, unc-103, mapk-15, rpm-1, npr-3, che-7, nhr-1, pde-3, gar-2, scd-2, rimb-1, F19C6.3, zfp-1, pitp-1, shl-1, K09F5.6, dgk-5, cest-19, sipa-1, nssp-70, glc-3, unc-70, tyra-3, unc-13,
egl-27, cls-3, nca-2, sulp-1, F28E10.1, kcnl-3, zag-1, VM106R.1, tba-5, arcp-1, nhr-6, che-12, lgc-46, egl-2, tbc-16, nep-26, unc-18, F32B5.7, qui-1, nrsn-1, sad-1, R10F2.5, mfsd-6, unc-26, prhg-1,
gar-1, H10E21.5, cab-1, daf-4, F10E7.9, daf-1, amt-3, ubc-17, mig-38, gpa-3, jnk-1, drn-1, ZK1307.7, daf-3, ptp-3, nhr-88, cpna-5, unc-31, cha-1, pde-1, glb-24, dgk-3, rpi-2, grk-2, olrn-1,
unc-16, cbp-1, dkf-2, pghm-1, pdfr-1, nsy-1, unc-9, seb-3, Y53F4B.12, twk-2, T28D6.5, unc-80, dpy-21, lgc-39, ser-3, plc-1, Y54G2A.26, T12A7.2, daf-5, cla-1, lgc-56, cdka-1, Y50D7A.8, trk-1, nhr-157,
pll-1, arrd-6, cah-6, sul-2, ccb-1, Y39G10AR.11, cfi-1, marc-5, ptl-1, F54C9.7, M02E1.1, mec-4, tbc-8, ten-1, C29H12.6, lin-14, acy-2, ncx-4, hif-1, rga-6, clip-1, ckr-2, sma-9, fmil-1, unc-73
